# aldolase

Organism: Homo sapiens
Source: Harmonizome dataset GeneRIF Biological Term Annotations
Set type: biological term
Association: gene-biological term associations from literature-supported statements describing functions of genes
Measurement: association by literature curation

Genes (24):
CYTH2, RAD51AP1, DUOXA2, SLC6A14, RBBP4, ATP6V0E1, BECN1, PPIA, ALDOA, ALDOB, HOGA1, SNX9, HSPA5, VDAC2, ZNF224, WAS, ATP6V1A, CA1, PRMT5, ATP6V0B, MST1, FBP2, PI3, ALDOC
